positive regulation of immune response
Homo sapiens, miEAA, miRPathDB GO Biological process mature

microRNAs (28):
hsa-miR-125a-5p, hsa-miR-126-3p, hsa-miR-132-3p, hsa-miR-142-3p, hsa-miR-145-5p, hsa-miR-146a-5p, hsa-miR-148a-3p, hsa-miR-155-5p, hsa-miR-199a-5p, hsa-miR-200a-3p, hsa-miR-200b-3p, hsa-miR-200c-3p, hsa-miR-206, hsa-miR-21-5p, hsa-miR-214-3p, hsa-miR-223-3p, hsa-miR-27a-3p, hsa-miR-29b-3p, hsa-miR-34a-5p, hsa-miR-3610, hsa-miR-3675-5p, hsa-miR-3690, hsa-miR-376c-3p, hsa-miR-4254, hsa-miR-429,
hsa-miR-451a, hsa-miR-574-3p, hsa-miR-668-3p
